GO term: alpha-beta T cell differentiation
Species: Canis lupus familiaris
Database: Gene Ontology annotations
Description: The process in which a precursor cell type acquires the specialized features of an alpha-beta T cell. An alpha-beta T cell is a T cell that expresses an alpha-beta T cell receptor complex.
Identifier: GO:0046632
Synonyms: alpha-beta T lymphocyte differentiation; alpha-beta T-cell differentiation; alpha-beta T-lymphocyte differentiation
Parent terms: is a T cell differentiation; is a alpha-beta T cell activation
Child terms with annotated genes: NK T cell differentiation (4); alpha-beta T cell lineage commitment (8); CD4-positive, alpha-beta T cell differentiation (24); CD8-positive, alpha-beta T cell differentiation (3)
Aspect: biological process
Evidence codes: IEA electronic annotation

Genes annotated directly (1):
- ANXA1 (annexin A1): involved in, IEA

Further genes annotated to more specific terms (29):
- IL21 (interleukin 21)
- SEMA4A (semaphorin 4A)
- ITK (IL2 inducible T cell kinase)
- CTSV (cathepsin V)
- TMEM98 (transmembrane protein 98)
- BATF (basic leucine zipper ATF-like transcription factor)
- IL12B (interleukin 12B)
- MTOR (mechanistic target of rapamycin kinase)
- NFKBIZ (NFKB inhibitor zeta)
- RSAD2 (radical S-adenosyl methionine domain containing 2)
- A0A8I3Q4C9
- KMT2A (lysine methyltransferase 2A)
- TNFSF8 (TNF superfamily member 8)
- ENTPD7 (ectonucleoside triphosphate diphosphohydrolase 7)
- IL6 (interleukin 6)
- LY9 (lymphocyte antigen 9)
- TOX (thymocyte selection associated high mobility group box)
- ICOS (inducible T cell costimulator)
- GPR183 (G protein-coupled receptor 183)
- PDP2 (pyruvate dehydrogenase phosphatase catalytic subunit 2)
- TBX21 (T-box transcription factor 21)
- HMGB1 (high mobility group box 1)
- STAT4 (signal transducer and activator of transcription 4)
- ZBTB7B (zinc finger and BTB domain containing 7B)
- ATF2 (activating transcription factor 2)
- EOMES (eomesodermin)
- MEN1 (menin 1)
- ASCL2 (achaete-scute family bHLH transcription factor 2)
- GATA3 (GATA binding protein 3)
